phosphatidylinositol-3-phosphate biosynthetic process (GO:0036092)
Homo sapiens, miEAA, GO Annotations indirect mature

microRNAs (236):
hsa-miR-373-5p, hsa-miR-6791-3p, hsa-miR-4272, hsa-let-7i-5p, hsa-miR-3622b-3p, hsa-miR-4667-3p, hsa-miR-5087, hsa-miR-30b-5p, hsa-miR-4635, hsa-miR-129-5p, hsa-miR-1304-3p, hsa-miR-5580-3p, hsa-miR-371a-5p, hsa-miR-410-3p, hsa-miR-6890-3p, hsa-miR-4690-3p, hsa-miR-2117, hsa-miR-4490, hsa-miR-4424, hsa-miR-4699-5p, hsa-miR-3622a-3p, hsa-miR-6807-5p, hsa-miR-101-3p, hsa-miR-335-5p, hsa-miR-4774-5p,
hsa-miR-4433a-3p, hsa-miR-6809-3p, hsa-miR-518a-5p, hsa-miR-1207-3p, hsa-miR-4668-3p, hsa-miR-6507-3p, hsa-miR-548p, hsa-miR-3613-3p, hsa-miR-216b-5p, hsa-miR-30e-5p, hsa-miR-519d-3p, hsa-miR-3689b-5p, hsa-miR-6741-3p, hsa-miR-6829-3p, hsa-miR-107, hsa-miR-98-5p, hsa-miR-363-3p, hsa-miR-548e-5p, hsa-miR-150-5p, hsa-miR-520h, hsa-miR-3978, hsa-miR-582-5p, hsa-miR-4772-3p, hsa-miR-1307-3p, hsa-miR-33a-5p,
hsa-miR-663a, hsa-miR-1226-3p, hsa-miR-128-3p, hsa-miR-183-5p, hsa-miR-6836-3p, hsa-miR-126-3p, hsa-miR-4277, hsa-miR-3192-5p, hsa-miR-302d-5p, hsa-miR-1224-3p, hsa-miR-3689a-5p, hsa-miR-3148, hsa-miR-8077, hsa-miR-30d-5p, hsa-miR-3163, hsa-miR-19a-3p, hsa-miR-4757-5p, hsa-miR-2114-5p, hsa-miR-196b-5p, hsa-miR-658, hsa-miR-10a-5p, hsa-miR-30c-5p, hsa-miR-330-3p, hsa-miR-3934-5p, hsa-miR-498-5p,
hsa-miR-21-5p, hsa-miR-103a-3p, hsa-miR-5582-3p, hsa-miR-4469, hsa-miR-4454, hsa-miR-190a-3p, hsa-miR-195-5p, hsa-miR-4682, hsa-miR-424-5p, hsa-miR-130b-3p, hsa-miR-27a-3p, hsa-miR-378a-5p, hsa-miR-8068, hsa-miR-218-1-3p, hsa-miR-3689f, hsa-miR-2278, hsa-miR-544a, hsa-miR-3679-3p, hsa-miR-4768-3p, hsa-miR-20b-5p, hsa-miR-1236-3p, hsa-miR-329-3p, hsa-miR-3124-3p, hsa-miR-375-3p, hsa-miR-92a-3p,
hsa-miR-376b-3p, hsa-miR-149-5p, hsa-miR-877-3p, hsa-miR-548f-3p, hsa-miR-8485, hsa-miR-6506-5p, hsa-miR-4646-5p, hsa-miR-6744-3p, hsa-miR-548c-3p, hsa-miR-5583-3p, hsa-miR-152-3p, hsa-miR-5001-3p, hsa-miR-497-5p, hsa-miR-5579-5p, hsa-miR-4786-5p, hsa-miR-548e-3p, hsa-miR-125a-3p, hsa-miR-367-3p, hsa-miR-3689e, hsa-miR-148b-3p, hsa-miR-548ax, hsa-miR-4783-3p, hsa-miR-548a-3p, hsa-miR-764, hsa-miR-6765-3p,
hsa-miR-7-5p, hsa-miR-372-5p, hsa-miR-4286, hsa-miR-7151-5p, hsa-miR-603, hsa-miR-204-3p, hsa-miR-203a-3p, hsa-miR-3941, hsa-miR-6082, hsa-miR-548ar-3p, hsa-miR-659-3p, hsa-miR-203a-5p, hsa-miR-9-5p, hsa-miR-6787-3p, hsa-miR-4795-5p, hsa-miR-4468, hsa-miR-6778-3p, hsa-miR-483-3p, hsa-miR-34a-5p, hsa-miR-192-5p, hsa-miR-551b-5p, hsa-miR-218-5p, hsa-miR-5011-5p, hsa-miR-5685, hsa-miR-10b-5p,
hsa-miR-15b-5p, hsa-miR-20a-5p, hsa-miR-142-3p, hsa-miR-362-5p, hsa-miR-4709-3p, hsa-miR-17-5p, hsa-miR-92b-3p, hsa-miR-302b-5p, hsa-miR-362-3p, hsa-miR-106b-5p, hsa-miR-935, hsa-miR-4314, hsa-miR-26b-5p, hsa-miR-671-3p, hsa-miR-1277-5p, hsa-miR-7162-3p, hsa-miR-215-5p, hsa-miR-186-3p, hsa-miR-301a-3p, hsa-miR-216a-5p, hsa-miR-30b-3p, hsa-miR-4638-5p, hsa-miR-373-3p, hsa-miR-616-5p, hsa-miR-4789-5p,
hsa-miR-548ao-5p, hsa-miR-4320, hsa-miR-503-5p, hsa-miR-205-5p, hsa-miR-125b-5p, hsa-miR-30a-3p, hsa-miR-124-3p, hsa-miR-125a-5p, hsa-miR-615-3p, hsa-miR-490-5p, hsa-miR-544b, hsa-miR-29b-3p, hsa-miR-619-5p, hsa-miR-1-3p, hsa-miR-221-3p, hsa-miR-29b-2-5p, hsa-miR-4753-3p, hsa-miR-6768-5p, hsa-miR-199a-5p, hsa-miR-26a-5p, hsa-miR-6830-5p, hsa-miR-4672, hsa-miR-6821-3p, hsa-miR-15a-5p, hsa-miR-1470,
hsa-miR-6878-3p, hsa-miR-4789-3p, hsa-miR-93-5p, hsa-miR-548az-3p, hsa-miR-6838-5p, hsa-miR-212-5p, hsa-miR-520g-3p, hsa-miR-30a-5p, hsa-miR-6501-3p, hsa-miR-19b-3p, hsa-miR-127-3p, hsa-miR-3973, hsa-miR-32-5p, hsa-miR-155-5p, hsa-miR-422a, hsa-miR-655-5p, hsa-miR-6124, hsa-miR-22-3p, hsa-miR-25-3p, hsa-miR-139-5p, hsa-miR-130b-5p, hsa-miR-100-5p, hsa-miR-6790-3p, hsa-miR-6813-3p, hsa-miR-371b-5p,
hsa-miR-25-5p, hsa-miR-545-3p, hsa-miR-182-5p, hsa-miR-5196-5p, hsa-miR-500a-3p, hsa-miR-124-5p, hsa-miR-4679, hsa-miR-16-5p, hsa-miR-511-3p, hsa-miR-548g-3p, hsa-miR-4747-5p
